membrane curvature sensor activity
Homo sapiens, Gene Ontology annotations

Preferential binding of proteins on curved membranes. The binding to curved membranes by insertion (aka wedging) to curved membranes is mediated by both the hydrophobic and hydrophilic faces of the helix of membrane curvature sensing (MCS) proteins.

Identifier: GO:0140090
Parent terms: is a molecular sensor activity
Aspect: molecular function
Evidence codes: IBA biological aspect of ancestor; IDA direct assay

Genes annotated directly (4):
- ARFIP2 (ARF interacting protein 2): enables, IDA PMID:29768204
- ICA1 (islet cell autoantigen 1): enables, IDA PMID:29768204; IBA
- ICA1L (islet cell autoantigen 1 like): enables, IBA
- PICK1 (protein interacting with PRKCA 1): enables, IDA PMID:29768204
